Set: rhythmicity
Species: Homo sapiens
Database: Harmonizome dataset GeneRIF Biological Term Annotations
Set type: biological term
Association: gene-biological term associations from literature-supported statements describing functions of genes
Measurement: association by literature curation

Genes (13):
PER1 COL2A1 PER2 MTA1 ADIPOR2 NAMPT ADIPOQ LEPQTL1 KLF15 GH1 LEPR ADIPOR1 CLOCK
